# histone H3 reader activity

Organism: Saccharomyces cerevisiae S288C
Source: Gene Ontology annotations
Aspect: molecular function
Evidence codes: IDA direct assay; IEA electronic annotation

A histone reader that specifically binds either to an unmodified histone H3 or a form modified by a post-translational modification on a specific residue. The most common PTMs on histones are methylation, acetylation and phosphorylation.

Genes annotated directly (3):
- BDF1 (chromatin-binding protein BDF1): enables, IDA PMID:12620224; IEA
- BDF2 (Bdf2p): enables, IEA
- RSC4 (Rsc4p): enables, IDA PMID:20126658

Further genes annotated to more specific terms (15):
- BYE1 (Bye1p)
- CHD1 (chromatin-remodeling ATPase CHD1)
- CTI6 (Cti6p)
- EAF3 (Eaf3p)
- GCN5 (histone acetyltransferase GCN5)
- JHD1
- NTO1 (Nto1p)
- PHO23 (Pho23p)
- SET3 (histone-binding protein SET3)
- SGF29 (Sgf29p)
- SNF2 (SWI/SNF catalytic subunit SNF2)
- SPP1 (Spp1p)
- STH1 (RSC chromatin remodeling complex ATPase subunit STH1)
- YNG1 (Yng1p)
- YNG2 (histone acetyltransferase YNG2)

Identifier: GO:0140006
Parent terms: is a histone reader activity
Child terms with annotated genes: histone H3K9me2/3 reader activity (1); histone H3K4me3 reader activity (10); histone H3K36me3 reader activity (2); histone H3K14ac reader activity (2); histone H3K56ac reader activity (2)
